Organism: Canis lupus familiaris
Source: Gene Ontology annotations
Aspect: biological process
Evidence codes: IBA biological aspect of ancestor; IEA electronic annotation

Genes annotated directly (4):
- A0A8I3MTP2: involved in, IEA; IBA
- A0A8I3N2E3: involved in, IEA
- AOC2: involved in, IEA; IBA
- AOC3: involved in, IEA; IBA

Further genes annotated to more specific terms (36):
- AMD1 (adenosylmethionine decarboxylase 1)
- ODC1 (ornithine decarboxylase 1)
- COMT (catechol-O-methyltransferase)
- MAOB (monoamine oxidase B)
- TH (tyrosine hydroxylase)
- A0A8I3QGQ6
- PRG3 (proteoglycan 3, pro eosinophil major basic protein 2)
- DBH (dopamine beta-hydroxylase)
- AZIN1 (antizyme inhibitor 1)
- ALPL (alkaline phosphatase, biomineralization associated)
- HNMT (histamine N-methyltransferase)
- RNF180 (ring finger protein 180)
- SLC1A1 (solute carrier family 1 member 1)
- DMGDH (dimethylglycine dehydrogenase)
- AZIN2 (antizyme inhibitor 2)
- DHPS (deoxyhypusine synthase)
- MOXD2 (monooxygenase DBH like 2)
- A0A8I3N6R7
- PAOX (polyamine oxidase)
- SRM (spermidine synthase)
- DDC (dopa decarboxylase)
- HDC (histidine decarboxylase)
- GDE1 (glycerophosphodiester phosphodiesterase 1)
- SAT1 (spermidine/spermine N1-acetyltransferase 1)
- A0A8I3S269
- TOMT
- TRH (thyrotropin releasing hormone)
- MOXD1 (monooxygenase DBH like 1)
- SMOX (spermine oxidase)
- A0A8I3RX35
- SULT1A1 (sulfotransferase family, cytosolic, 1A, phenol-preferring, member 1)
- TGFB2 (transforming growth factor beta 2)
- EDNRA (endothelin receptor type A)
- MAOA (monoamine oxidase A)
- SMS (spermine synthase)
- DAO (D-amino acid oxidase)

GO term: amine metabolic process
The chemical reactions and pathways involving any organic compound that is weakly basic in character and contains an amino or a substituted amino group. Amines are called primary, secondary, or tertiary according to whether one, two, or three carbon atoms are attached to the nitrogen atom.
Identifier: GO:0009308
Synonyms: amine metabolism; cellular amine metabolic process
Parent terms: is a metabolic process
Child terms with annotated genes: biogenic amine metabolic process (32); ethanolamine metabolic process (3); amine biosynthetic process (18); amine catabolic process (12)
